Organism: Homo sapiens
Source: ChEA3 tissue library, colon
Content: genes co-expressed with the factor in samples of this tissue

Co-expressed genes (300):
HOXD10 HOXD11 EVX2 TMX4 BARHL2 MAGEA13P GTF2IP6 TMEM183AP1 RP11-1021O19.2 KNOP1P3 RP11-536C10.9 HOXC12 WIF1 OR2H5P CTAG2 RPRM SLAIN1 CTC-412M14.6 TUB OR7M1P INSL5 EPHA8 B3GNT7 RP11-17M15.4 DSG1
CU104787.1 ST6GALNAC4P1 AL022345.7 FNDC3CP KCNH7 NF1P7 LRRC63 HOXC11 KRTAP19-3 RPL13AP SYT9 RP11-810K23.10 RP11-810K23.7 AK4P5 RP11-536C10.20 GPC4 DNM1P49 KRT37 MAGEA6 RP11-496I2.7 GLDN RPS15AP36 RP11-501C14.7 MED15P1 LRATD2
LA16C-60G3.8 AC003958.1 KRT41P STK38L GOLPH3L CT55 SMR3B AC017079.3 RPL41P1 ELAVL2 CTC-235G5.2 FOXG1 NF1P4 RP11-325P15.1 FREM2 HDGFL1 IFIT1P1 FXYD6P2 PDZRN3 OR2H2 HSD3BP1 LIX1 LRRN3 ENSA AC005682.6
RP11-810K23.9 KRTAP19-5 PPM1L REREP1Y MTCO2P16 RP11-655M14.14 GLRA2 THBS4 MAGEA12 MANSC4 ADCY1 RBM11 KIF13A RIMS4 WDR38 GLP1R TENM2 RP1-149A16.16 RP11-536C10.15 GAPDHP22 DBIP2 RPLP0P1 PAPPA2 LA16C-4G1.4 DPY19L2P5
NXPH1 SMAD9 AGTR1 LA16C-60G3.5 RNF150 HOXB13 RP5-874C20.7 SNAP25 VSTM5 MTATP6P16 TMEM35A NUDT11 ATPAF1 HLA-G CTD-2008P7.5 REREP2Y NPVF ST6GAL2 AL022345.10 PYDC2 AC073415.2 SPON1 NT5DC3 RP4-597N16.1 RBM20
RP11-317O24.3 CLCP2 C1orf105 NPY4R ANP32E AC017104.4 BNIP3P17 BSNDP2 PODXL2 RP11-447H19.2 PHB1P6 RP11-536C10.5 PPP1R12B ZNF248 ELOCP11 ELOCP16 RP11-38J22.2 FBXO25 FAM81A PARD3 LMX1A LIMS1 ELOCP15 ELOCP8 SEMA3C
RSPO2 PRDM6 COL26A1 MREGP1 RETNLB VN1R71P PHB1P5 RP11-148O7.2 SCAND3P1 RP11-740N7.3 MEIS1 IGF1R AMER1 KBTBD6 PPM1E CADM1 SETBP1 CNR1 ASB5 HDAC4 UQCRHP1 HDC AKT3 LMO3 RP11-496I2.4
SCN7A COX7A2P1 SSTR4 CPB1 PYGO1 SMPX PCP4 MUC12 EFHD1 NANS ST6GALNAC1 ILDR2 LDHAL6DP SLC25A24P2 SVIL EFCAB14 PPP1R12BP2 LRIG1 AR STRN PGM5 MAMDC2 EBF1 EEF1A1P39 BARX1
RP4-559A3.7 ALX1 RP11-703I16.2 BAGE5 CHRDL1 KRTAP6-1 CLDN8 MARCHF6 AK4P3 VAX1 RP11-536C10.10 LIPI DLX1 RP11-326L17.1 RPL12P30 AP001331.1 SORBS1 H2BC20P CTB-161M19.1 SV2A RBM8A PARM1 CTC-471J1.10 SOX14 RP11-146E13.5
RP11-370I10.4 RP1-118J21.24 TACR2 STXBP1 DIP2C MAB21L2 STON1 LRFN5 KB-1433G4.1 LRRCC1 AP000344.4 TFAP2B INSM1 HSPB7 EMX2 TUBB8P4 BCL9 BSNDP1 FAM47DP RPL21P75 MLLT3 NDUFA5P4 CDX2 UQCRHP4 LRRC53
PLAAT1 PRELP ELOBP3 KCNMA1 HNRNPA1P73 RP11-370P15.1 RPS15AP9 HNRNPA1 OR4P4 TSHZ1 NPM1P27 NANOGNBP3 RP11-115N12.1 AC004076.9 RPL23AP76 RP11-64B16.2 PLAG1 BNC2 NF1P6 OXCT1 OR4N1P GLUL SAXO6 COL21A1 MFSD6
MUC5B DPP6 RP11-168A11.4 AC016739.2 CFL2 CHRNA3 EIF4HP1 RPS11P1 FOXA2 RP11-576C12.1 NFYB RP11-1275J23.3 ZNF519P4 RP11-241F15.10 NPTX1 ARHGEF26 PRKD3 DPPA4 ZNF662 AC171558.3 SESN1 AC005730.2 RP4-562D20.2 FBXO32 OR4K8P

Transcription factor: HOXD13 (homeobox D13)
